# 1,3-beta-glucanosyltransferase activity

Organism: Candida albicans SC5314
Source: Gene Ontology annotations
Aspect: molecular function
Evidence codes: IBA biological aspect of ancestor; IMP mutant phenotype; ISA sequence alignment

Catalysis of the splitting and linkage of (1->3)-beta-D-glucan molecules, resulting in (1->3)-beta-D-glucan chain elongation.

Genes annotated directly (6):
- PGA4 (1,3-beta-glucanosyltransferase): enables, ISA PMID:20543062; IBA
- BGL2 (glucan 1,3-beta-glucosidase): enables, IMP PMID:9043114
- PHR1 (Phr1p): enables, ISA PMID:20543062; IBA
- PGA5 (1,3-beta-glucanosyltransferase): enables, ISA PMID:20543062; IBA
- PHR2 (1,3-beta-glucanosyltransferase): enables, ISA PMID:20543062; IBA
- PHR3 (1,3-beta-glucanosyltransferase): enables, ISA PMID:20543062; IBA

Identifier: GO:0042124
Parent terms: is a glucanosyltransferase activity
